PD081155
Homo sapiens, Probes & Drugs

Targets (4):
- HDAC1 (histone deacetylase 1): cellular pActivity 6.29
- HDAC2 (histone deacetylase 2): cellular pActivity 6.29
- HDAC6 (histone deacetylase 6): cellular pActivity 8.74
- HDAC8 (histone deacetylase 8): cellular pActivity 6.5
